Organism: Rattus norvegicus
Source: Gene Ontology annotations
Aspect: biological process
Evidence codes: IEA electronic annotation; ISO sequence orthology; ISS sequence or structural similarity

Genes annotated directly (1):
- Kcnk18 (potassium two pore domain channel subfamily K member 18): involved in, ISS; IEA; ISO

Further genes annotated to more specific terms (6):
- Foxp3 (forkhead box P3)
- RT1-Da (RT1 class II, locus Da)
- RT1-Db1 (RT1 class II, locus Db1)
- Il2rg (interleukin 2 receptor subunit gamma)
- Gimap5 (GTPase, IMAP family member 5)
- Klhl25 (kelch-like family member 25)

GO term: regulation of CD4-positive, CD25-positive, alpha-beta regulatory T cell differentiation
Any process that modulates the frequency, rate or extent of differentiation of CD4-positive, CD25-positive, alpha-beta regulatory T cells.
Identifier: GO:0032829
Synonyms: regulation of CD4-positive, CD25-positive, alpha-beta regulatory T lymphocyte differentiation; regulation of CD4-positive, CD25-positive, alpha-beta regulatory T-cell differentiation; regulation of CD4-positive, CD25-positive, alpha-beta regulatory T-lymphocyte differentiation
Parent terms: is a regulation of CD4-positive, alpha-beta T cell differentiation; is a regulation of regulatory T cell differentiation
Regulates: regulates CD4-positive, CD25-positive, alpha-beta regulatory T cell differentiation
Child terms with annotated genes: positive regulation of CD4-positive, CD25-positive, alpha-beta regulatory T cell differentiation (6)
